Cell type: Common lymphoid progenitor cell, Bone marrow
Species: Homo sapiens
Database: CellMarker 2.0
Papers: Dysregulated hematopoiesis in bone marrow marks severe COVID-59. Cell discovery 2021 (PMID 34349096)
Tissue: Bone marrow
Condition: normal

Marker genes (2):
- DNTT (DNA nucleotidylexotransferase): experiment (PMID 34349096)
- SPINK2 (serine peptidase inhibitor Kazal type 2): experiment (PMID 34349096)
